HNRNPC (heterogeneous nuclear ribonucleoprotein C) (part 2 of 3)
Homo sapiens, GTRD 20.06

Method: at least one ChIP-seq meta-cluster of the factor in the promoter, -1000 to +100 bp from the transcription start site

Bound genes, continued:
ENSG00000259066, ENSG00000259098, ENSG00000259215, ENSG00000259251, ENSG00000259347, ENSG00000259353, ENSG00000259404, ENSG00000259522, ENSG00000259609, ENSG00000259685, ENSG00000259687, ENSG00000259699, ENSG00000259738, ENSG00000259753, ENSG00000259867, ENSG00000259923, ENSG00000259983, ENSG00000259984, ENSG00000260000, ENSG00000260018, ENSG00000260081, ENSG00000260093, ENSG00000260101, ENSG00000260148, ENSG00000260213,
ENSG00000260219, ENSG00000260233, ENSG00000260282, ENSG00000260342, ENSG00000260430, ENSG00000260475, ENSG00000260493, ENSG00000260526, ENSG00000260537, ENSG00000260549, ENSG00000260565, ENSG00000260572, ENSG00000260584, ENSG00000260657, ENSG00000260669, ENSG00000260729, ENSG00000260774, ENSG00000260778, ENSG00000260874, ENSG00000260905, ENSG00000260924, ENSG00000261002, ENSG00000261029, ENSG00000261067, ENSG00000261147,
ENSG00000261202, ENSG00000261220, ENSG00000261278, ENSG00000261427, ENSG00000261459, ENSG00000261485, ENSG00000261514, ENSG00000261595, ENSG00000261647, ENSG00000261886, ENSG00000262001, ENSG00000262099, ENSG00000262304, ENSG00000262633, ENSG00000263212, ENSG00000263307, ENSG00000263366, ENSG00000263627, ENSG00000263809, ENSG00000264070, ENSG00000264148, ENSG00000264187, ENSG00000264300, ENSG00000264538, ENSG00000264545,
ENSG00000264668, ENSG00000265008, ENSG00000265028, ENSG00000265257, ENSG00000265818, ENSG00000265888, ENSG00000265897, ENSG00000266076, ENSG00000266120, ENSG00000266149, ENSG00000266202, ENSG00000266304, ENSG00000266441, ENSG00000266473, ENSG00000266673, ENSG00000266824, ENSG00000266865, ENSG00000266929, ENSG00000266933, ENSG00000267110, ENSG00000267121, ENSG00000267228, ENSG00000267261, ENSG00000267278, ENSG00000267280,
ENSG00000267314, ENSG00000267334, ENSG00000267475, ENSG00000267552, ENSG00000267629, ENSG00000267642, ENSG00000267676, ENSG00000267699, ENSG00000267737, ENSG00000267750, ENSG00000268173, ENSG00000268364, ENSG00000268643, ENSG00000268723, ENSG00000268731, ENSG00000268790, ENSG00000269026, ENSG00000269054, ENSG00000269095, ENSG00000269242, ENSG00000269303, ENSG00000269403, ENSG00000269800, ENSG00000269859, ENSG00000270299,
ENSG00000270344, ENSG00000270504, ENSG00000270673, ENSG00000270705, ENSG00000270761, ENSG00000270775, ENSG00000270876, ENSG00000270889, ENSG00000270929, ENSG00000271022, ENSG00000271099, ENSG00000271119, ENSG00000271335, ENSG00000271443, ENSG00000271714, ENSG00000271727, ENSG00000271741, ENSG00000271853, ENSG00000271857, ENSG00000271888, ENSG00000271938, ENSG00000271949, ENSG00000272104, ENSG00000272139, ENSG00000272145,
ENSG00000272146, ENSG00000272205, ENSG00000272259, ENSG00000272269, ENSG00000272297, ENSG00000272410, ENSG00000272502, ENSG00000272523, ENSG00000272525, ENSG00000272562, ENSG00000272657, ENSG00000272662, ENSG00000272677, ENSG00000272692, ENSG00000272822, ENSG00000272896, ENSG00000272931, ENSG00000272933, ENSG00000272967, ENSG00000273047, ENSG00000273106, ENSG00000273154, ENSG00000273155, ENSG00000273189, ENSG00000273340,
ENSG00000273341, ENSG00000273345, ENSG00000273432, ENSG00000273734, ENSG00000273796, ENSG00000273961, ENSG00000273998, ENSG00000274086, ENSG00000274310, ENSG00000274430, ENSG00000274547, ENSG00000274605, ENSG00000274760, ENSG00000274922, ENSG00000275161, ENSG00000275198, ENSG00000275630, ENSG00000275645, ENSG00000275674, ENSG00000275688, ENSG00000276609, ENSG00000276784, ENSG00000276805, ENSG00000276958, ENSG00000277112,
ENSG00000277142, ENSG00000277782, ENSG00000277830, ENSG00000278822, ENSG00000278922, ENSG00000278966, ENSG00000279063, ENSG00000279227, ENSG00000279283, ENSG00000279306, ENSG00000279407, ENSG00000279434, ENSG00000279446, ENSG00000279601, ENSG00000279602, ENSG00000279613, ENSG00000279619, ENSG00000279641, ENSG00000279689, ENSG00000279742, ENSG00000279791, ENSG00000279809, ENSG00000279840, ENSG00000279886, ENSG00000280087,
ENSG00000280152, ENSG00000280233, ENSG00000280277, ENSG00000280331, ENSG00000280367, ENSG00000280417, ENSG00000280426, ENSG00000280440, ENSG00000280530, ENSG00000280571, ENSG00000280607, ENSG00000280734, ENSG00000280893, ENSG00000280916, ENSG00000280987, ENSG00000281010, ENSG00000281273, ENSG00000281741, ENSG00000282527, ENSG00000282682, ENSG00000282840, ENSG00000282870, ENSG00000282996, ENSG00000283023, ENSG00000283151,
ENSG00000283208, ENSG00000283224, ENSG00000283233, ENSG00000283411, ENSG00000283515, ENSG00000283529, ENSG00000283635, ENSG00000283663, ENTPD7, ENTPD8, ENTR1, ENTREP2, ENTREP3, EP300-AS1, EP400P1, EPB41L1, EPB41L4A, EPB41L4B, EPB41L5, EPC2, EPCAM, EPG5, EPHA6, EPHB4, EPM2A-DT,
EPM2AIP1, EPN2, EPO, EPOR, EPRS1, EPS15L1, EPS8, EPS8L1, EPS8L2, EPSTI1, ERAP1, ERBB2, ERBB3, ERBB4, ERC2, ERCC1, ERCC3, ERCC4, ERCC6, ERCC6L2, ERCC6L2-AS1, ERF, ERFE, ERGIC3, ERI1,
ERI2, ERI3, ERICH6, ERICH6-AS1, ERMARD, ERN2, ERP44, ERVK3-1, ESAM, ESAM-AS1, ESCO1, ESD, ESPNL, ESR2, ESRP2, ESYT1, ESYT2, ETFA, ETFBKMT, ETHE1, ETS2, ETV3, ETV4, ETV5, EVA1A,
EVL, EVPL, EWSR1, EXD1, EXD3, EXO1, EXO5, EXOC2, EXOC5, EXOC6B, EXOC7, EXOG, EXOSC3, EXOSC4, EXOSC5, EXTL2, EYA3, EYS, EZH1, EZH2, F10, F2R, F2RL3, F3, F5,
F7, FA2H, FAABTP, FABP5, FABP5P3, FADS1, FADS2, FADS6, FAF2, FAHD2A, FAHD2B, FALEC, FAM110A, FAM111A, FAM111A-DT, FAM114A2, FAM120C, FAM124A, FAM131A, FAM131B-AS2, FAM131C, FAM135A-AS1, FAM13A, FAM13B, FAM13C,
FAM167A, FAM169A, FAM171A1, FAM171B, FAM174B, FAM184A, FAM184B, FAM187A, FAM193A, FAM199X, FAM204A, FAM20A, FAM20B, FAM216A, FAM217B, FAM219B, FAM21EP, FAM220A, FAM221B, FAM222A, FAM222B, FAM227B, FAM228B, FAM234A, FAM237B,
FAM241B, FAM3B, FAM43A, FAM47E, FAM47E-STBD1, FAM50A, FAM50B, FAM66C, FAM78A, FAM78B, FAM81A, FAM86B1, FAM86C1P, FAM86C2P, FAM86EP, FAM86FP, FAM86HP, FAM86MP, FAM89B, FAN1, FANCG, FANCI, FARS2, FASN, FASTK,
FASTKD4, FAT1, FAT4, FAU, FAXDC2, FBF1, FBL, FBLN1, FBLN2, FBLN7, FBN1, FBN1-DT, FBXL14, FBXL15, FBXL16, FBXL19, FBXL2, FBXL20, FBXL4, FBXL8, FBXL9P, FBXO10, FBXO11, FBXO15, FBXO2,
FBXO21, FBXO22, FBXO25, FBXO28, FBXO3, FBXO30, FBXO31, FBXO34, FBXO34-AS1, FBXO36, FBXO38, FBXO42, FBXO44, FBXO45, FBXO5, FBXO9, FBXW11, FBXW2, FBXW5, FBXW7, FBXW8, FCGRT, FCHO1, FCHSD1, FCHSD2,
FDFT1, FDXACB1, FDXR, FEM1AP3, FEN1, FENDRR, FERMT1, FEZF1-AS1, FGA, FGD3, FGD4, FGF11, FGF12, FGF18, FGF2, FGF20, FGF22, FGF9, FGFR2, FGFRL1, FGL1, FH, FHAD1, FHIP1B, FHIP2B,
FHL2, FHL3, FIBP, FIG4, FIGNL1, FILIP1L, FIS1, FIZ1, FKBP10, FKBP15, FKBP2, FKBP3, FKBP4, FKBP8, FKBP9, FKRP, FKTN, FKTN-AS1, FLCN, FLJ13224, FLNA, FLOT2, FLT3LG, FLVCR1, FLVCR1-DT,
FLVCR2, FLYWCH1-AS1, FLYWCH2, FMC1, FMC1-LUC7L2, FMNL1, FMNL3, FMO5, FMR1, FMR1-AS1, FNDC10, FNDC11, FNDC3B, FNDC5, FO704657.1, FOCAD-AS1, FOSB, FOSL2, FOXA2, FOXA3, FOXD1, FOXF1, FOXJ1, FOXK1, FOXK2,
FOXM1, FOXO1, FOXP1, FOXP2, FOXP4-AS1, FOXQ1, FOXRED1, FOXRED2, FPGS, FRA10AC1, FRG1, FRG1-DT, FRG1BP, FRG1CP, FRG1HP, FRG1JP, FRMD3-AS1, FRMD4B, FRMD6, FRMD6-AS1, FRMPD1, FRS3, FSAF1, FSCN1, FSCN2,
FSD1, FSD1L, FSIP2, FST, FSTL3, FTCD, FTCDNL1, FTSJ3, FUBP1, FUCA2, FUOM, FUS, FUT5, FUT8, FUZ, FXN, FXR1, FXR2, FXYD1, FYCO1, FYN, FYRD1, FYTTD1, FZD3, FZD4,
FZD4-DT, FZD5, FZD6, FZD9, G3BP1, G3BP1P1, G3BP2, G6PC3, G6PD, GAB2, GABARAP, GABARAPL1, GABBR1, GABBR2, GABPB1, GABRA5, GABRB3, GABRE, GAD1, GADD45A, GADD45B, GADD45GIP1, GAK, GALK1, GALNS,
GALNT1, GALNT13, GALNT17, GALNT18, GALNT3, GALNT4, GALNT7-DT, GALT, GAMT, GANC, GAREM1, GAREM2, GARNL3, GARRE1, GARS1, GAS2, GAS5, GASK1A, GATA2, GATA4, GATA6, GATA6-AS1, GATAD2A, GATAD2B, GATC,
GBA2, GBX1, GCA, GCAT, GCC1, GCC2, GCFC2, GCNT1, GCOM1, GDAP1, GDE1, GDF15, GDF6, GDF7, GDF9, GDI1, GDI2, GDNF, GDPD1, GEM, GEMIN5, GEMIN7, GEMIN8, GET1, GFAP,
GFI1, GFI1B, GFOD3P, GFRA1, GGA2, GGA3, GGACT, GGCX, GGNBP2, GGTA1, GHR, GID4, GIN1, GINS4, GIPC1, GIPC2, GIT1, GIT2, GJC2, GK, GLB1, GLCE, GLDN, GLE1, GLI2,
GLIS1, GLIS2, GLMN, GLMP, GLRB, GLRX5, GLRX5P3, GLS2, GLTC1, GLUD1, GLUL, GLYCTK, GMDS, GMDS-DT, GMEB1, GMEB2, GMFG, GMIP, GMNC, GMPR, GNA11, GNA12, GNA13, GNAI1, GNAO1,
GNAO1-DT, GNAQ, GNAS, GNAT2, GNAZ, GNB1, GNB1-DT, GNB1L, GNB2, GNB4, GNE, GNG4, GNG5, GNG7, GNL2, GNMT, GNPAT, GNPDA1, GNPDA2, GNPNAT1, GNPTAB, GNRHR2, GNS, GOLGA1, GOLGA2,
GOLGA5, GOLGA7B, GOLGA7B-DT, GOLIM4, GON4L, GOPC, GORAB, GORAB-AS1, GORASP1, GOSR2, GOT2, GPAA1, GPAT3, GPAT4, GPATCH8, GPBP1L1, GPC1, GPC1-AS1, GPC2, GPC3, GPC5, GPCPD1, GPD1L, GPD2, GPHN,
GPHRA, GPHRB, GPI, GPN3, GPNMB, GPR107, GPR135, GPR137, GPR137B, GPR139, GPR153, GPR157, GPR160, GPR161, GPR176, GPR176-DT, GPR180, GPR199P, GPR35, GPR83, GPRC5B, GPRIN1, GPSM3, GPT2, GPX1,
GPX3, GPX4, GRAMD1A, GRAMD1C, GRAMD2B, GRB14, GRHL1, GRHL3, GRHPR, GRIFIN, GRIK4, GRIN1, GRIN2A, GRIN2C, GRIN3B, GRK2, GRK3, GRK3-AS1, GRK5, GRK6, GRM2, GRM8, GRTP1, GSAP, GSDMA,
GSDMD, GSE1, GSK3B, GSK3B-DT, GSKIP, GSR, GSS, GSTA4, GSTCD, GSTK1, GSTM2, GSTM3, GSTM4, GSX2, GTF2A2, GTF2B, GTF2E2, GTF2H3, GTF2IP12, GTF2IRD1P1, GTF3C1, GTF3C4, GTF3C6, GTPBP2, GTPBP3,
GUCD1, GUK1, GUSB, GUSBP1, GUSBP11, GUSBP2, GUSBP5, GYG1, GYG2, GYS1, H1-4, H1-9P, H2AC12, H2AC16, H2AC17, H2AC21, H2AJ, H2AZ1, H2BC12, H2BC17, H2BC6, H3-3A, H3C12, H4C16, H4C5,
H6PD, HAAO, HABP4, HACD1, HACD2, HACE1, HADH, HADHB, HAPSTR1, HARBI1, HAS2-AS1, HAS3, HAT1, HAUS4, HAUS5, HAUS5-DT, HAUS8, HBP1, HBQ1, HBS1L, HCCS, HCCS-DT, HCFC1, HCG9, HCN1,
HCN2, HCN3, HCRTR1, HDAC1, HDAC2, HDAC3, HDAC5, HDAC6, HDAC7, HDDC3, HDGF, HDGFL2, HDHD2, HDHD3, HDLBP, HEATR5A, HEATR5A-DT, HEATR5B, HEBP1, HECW2, HEG1, HELLS, HELZ, HELZ2, HEMK2,
HERC1, HERC3, HERC6, HERPUD2, HERPUD2-AS1, HES1, HES2, HES4, HES5, HES6, HEXA, HEXA-AS1, HEXB, HEXIM1, HEY1, HEYL, HFE, HFM1, HGH1, HGS, HHIP, HHIP-AS1, HIBADH, HIBCH, HIC1,
HID1, HIGD1A, HIGD2B, HINT1, HINT2, HIP1, HIPK1, HIPK1-AS1, HIPK2, HIRA, HIRIP3, HIST1H3B, HLCS, HLF, HLTF, HM13, HMCN1, HMCN2, HMG20B, HMGA1, HMGA2, HMGB1, HMGB2, HMGCL, HMGCLL1,
HMGN1, HMGN2, HMGN3, HMMR, HMOX1, HMOX2, HMX2, HNF4G, HNMT, HNRNPA0, HNRNPA2B1, HNRNPAB, HNRNPC, HNRNPD, HNRNPDL, HNRNPF, HNRNPH1, HNRNPH3, HNRNPK, HNRNPL, HNRNPLL, HNRNPU, HNRNPUL1, HOOK1, HOOK2,
HOOK3, HOTAIRM1, HOXA1, HOXA11-AS, HOXA13, HOXA4, HOXA5, HOXB-AS1, HOXB2, HOXB5, HOXB6, HOXB7, HOXB8, HOXC-AS1, HOXC5, HOXD13, HOXD3, HPCA, HPCAL1, HPF1, HPGD, HPN, HPRT1, HPS4, HRH1,
HRK, HS1BP3, HS3ST1, HS3ST3A1, HS6ST3, HSBP1L1, HSCB, HSD11B1-AS1, HSD11B2, HSD17B1, HSD17B11, HSD17B12, HSD17B4, HSD17B6, HSD17B8, HSD3B7, HSD52, HSF2, HSF4, HSP90AB1, HSPA12A, HSPA12B, HSPA14, HSPA4L, HSPA6,
HSPA8, HSPA9, HSPB9, HSPBP1, HSPG2, HTATIP2, HTR5A, HTR5BP, HTR6, HTR7, HTR7P1, HTRA3, HTT, HUS1, HYAL3, HYKK, HYOU1, IARS2, IBA57, ICAM1, ICAM4, ICAM5, ICE2, ID1, ID2,
ID2-AS1, IDE, IDH1, IDH1-AS1, IDH2, IDH3A, IDH3B, IDS, IER2, IER3IP1, IER5, IFFO1, IFFO2, IFI27L1, IFNLR1, IFT20, IFT22, IFT25, IFT38, IFT46, IFT70B, IGDCC3, IGF1R, IGF2-AS, IGF2BP1,
IGF2BP2, IGF2BP3, IGFBP3, IGFBP6, IGFBPL1, IGFL4, IGSF3, IGSF8, IGSF9, IKBKG, IKZF3, IKZF4, IKZF5, IL10RA, IL10RB, IL11, IL12A, IL12A-AS1, IL12B, IL13RA1, IL17D, IL18R1, IL1RAP, IL4R, IL5,
ILDR2, ILKAP, IMMP2L, IMP3, IMP4, IMPACT, IMPDH1, IMPDH2, INA, INAFM1, INAFM2, INAVA, INF2, INIP, INKA1, INKA2, INO80C, INO80E, INPP1, INPP4A, INPP5A, INPP5B, INPP5D, INPP5F, INPP5K,
INPPL1, INSIG2, INSM1, INSM2, INSR, INSYN1, INTS11, INTS12, INTS15, INTS4, INVS, IP6K1, IP6K2, IPCEF1, IPO11, IPO13, IPO4, IPO7, IPO8, IPO9, IPO9-AS1, IQANK1, IQCB1, IQCC, IQCE,
IQCH, IQCN, IQGAP3, IQSEC1, IRAK1, IREB2, IRF1, IRF2, IRF2-DT, IRF3, IRF8, IRGQ, IRS1, IRX3, ISCA2, ISG15, ISG20L2, ISLR2, ISM1, ISM2, ISOC1, IST1, ISYNA1, ITFG2-AS1, ITGA3,
ITGA4, ITGA6, ITGA9-AS1, ITGAV, ITGB1, ITGB1-DT, ITGB2, ITGB3, ITGB3BP, ITGB4, ITGB7, ITGB8, ITGB8-AS1, ITIH5, ITM2C, ITPA, ITPKC, ITPRIPL1, ITPRIPL2, ITSN2, IVD, IVNS1ABP, IZUMO4, JADE1, JADE2,
JADE3, JAG2, JAK2, JCAD, JMJD1C, JMJD4, JMJD6, JMY, JOSD2, JPH1, JPH3, JPH4, JPX, JRKL, JSRP1, JTB, JUND, JUP, KALRN, KANK2, KANK3, KANSL1, KANSL1-AS1, KANSL1L, KANSL2,
KAT14, KAT2A, KAT5, KAT6B, KATNB1, KATNIP, KAZALD1, KAZALD1-DT, KAZN, KBTBD11-OT1, KBTBD7, KBTBD8, KCMF1, KCNAB2, KCNB1, KCNC1, KCNC3, KCNC4-DT, KCNF1, KCNH1, KCNH5, KCNH6, KCNIP3, KCNJ10, KCNJ4,
KCNK1, KCNK4-CATSPERZ, KCNK5, KCNK6, KCNMB2, KCNMB4, KCNQ1OT1, KCNQ2, KCNQ4, KCNQ5, KCNS1, KCNS2, KCNS3, KCNT1, KCTD1, KCTD10, KCTD13, KCTD14, KCTD15, KCTD18, KCTD19, KCTD2, KCTD20, KCTD3, KCTD7,
KCTD9, KDELR1, KDELR3, KDM2A, KDM2B, KDM3A, KDM3B, KDM6B, KDSR, KEAP1, KHDRBS1, KHSRP, KIAA0319, KIAA0319L, KIAA0753, KIAA0825, KIAA0930, KIAA1143, KIAA1586, KIAA1671, KIAA1755, KIAA1958, KIF11, KIF13A, KIF15,
KIF16B, KIF17, KIF18B, KIF19, KIF1A, KIF1B, KIF20A, KIF21B, KIF2A, KIF7, KIF9, KIFC1, KIFC2, KIRREL2, KISS1R, KIT, KIZ, KLC3, KLF10, KLF13, KLF3, KLF4, KLF5, KLF6, KLF7,
KLHDC1, KLHDC2, KLHDC7B, KLHDC8B, KLHDC9, KLHL12, KLHL17, KLHL18, KLHL21, KLHL22, KLHL26, KLHL32, KLHL36, KLHL7, KLHL8, KLHL9, KLRG2, KMT2C, KMT2D, KMT2E, KMT5A, KNL1, KPNA1, KPNA2, KRABD2,
KRABD3, KRABD4, KRAS, KRCC1, KREMEN1, KRI1, KRIT1, KRT10, KRT10-AS1, KRT18, KRT8, KRTAP4-1, KRTAP5-14P, KRTAP5-AS1, KTN1, KTN1-AS1, L2HGDH, L3MBTL1, L3MBTL3, L3MBTL4, LACTB, LACTB2-AS1, LAD1, LAMA1, LAMA3,
LAMA5, LAMA5-AS1, LAMB1, LAMP3, LAMTOR1, LAMTOR2, LARGE1, LARP1, LARS2, LASP1, LATS1, LAYN, LBH, LBHD1, LBR, LBX1, LCA5L, LCMT1, LCMT1-AS1, LCN10, LCP1, LDAF1, LDAH, LDHA, LDHD,
LEF1, LEMD1, LEPR, LEPROTL1, LETM1, LETM2, LGALS1, LGALS3, LGALS3BP, LGALSL, LGI3, LGR4, LGR5, LGR6, LHFPL5, LHPP, LHX1, LHX1-DT, LHX2, LHX3, LHX4, LIAT1, LIG1, LIG3, LIG4,
LIMA1, LIMD1, LIMD2, LIME1, LIMK1, LIMK2, LIN28B, LIN28B-AS1, LIN7B, LIN9, LINC-PINT, LINC00240, LINC00327, LINC00355, LINC00410, LINC00466, LINC00467, LINC00471, LINC00620, LINC00641, LINC00659, LINC00662, LINC00667, LINC00863, LINC00937,
LINC00954, LINC01089, LINC01115, LINC01126, LINC01134, LINC01140, LINC01143, LINC01144, LINC01145, LINC01195, LINC01273, LINC01285, LINC01336, LINC01356, LINC01359, LINC01460, LINC01465, LINC01511, LINC01547, LINC01569, LINC01607, LINC01686, LINC01692, LINC01820, LINC01833,
LINC01844, LINC01852, LINC01888, LINC01902, LINC01962, LINC01970, LINC02028, LINC02068, LINC02093, LINC02166, LINC02175, LINC02249, LINC02321, LINC02356, LINC02482, LINC02547, LINC02583, LINC02593, LINC02693, LINC02709, LINC02722, LINC02762, LINC02777, LINC02851, LINC02987,
LINC03014, LINC03015, LINC03235, LINS1, LIPE, LIPT1, LIPT2, LIPT2-AS1, LITATS1, LMAN1, LMBR1, LMF1, LMF2, LMLN, LMNA, LMNB1, LMNB1-DT, LMNB2, LMNTD2, LMO2, LMO4, LMO7-AS1, LMTK3, LMX1B-DT, LNC-LBCS,
LNP1, LOC100130268, LOC100130612, LOC100130881, LOC100287808, LOC100289230, LOC100422399, LOC100505942, LOC100505985, LOC100506235, LOC100507053, LOC100996437, LOC100996660, LOC101927572, LOC101927727, LOC101927793, LOC101927993, LOC101928188, LOC101928565, LOC101929408, LOC101929536, LOC101929609, LOC101929698, LOC102723324, LOC102724023,
LOC102724159, LOC105369147, LOC105369167, LOC105369728, LOC105370645, LOC105370792, LOC105370921, LOC105371240, LOC105371430, LOC105372165, LOC105372295, LOC105372430, LOC105372480, LOC105372710, LOC105372988, LOC105375523, LOC105376060, LOC105377155, LOC107984643, LOC107984948, LOC107985532, LOC112267969, LOC115308161, LOC122526780, LOC124900193,
LOC124900217, LOC124900275, LOC124900322, LOC124900519, LOC124901405, LOC124902280, LOC124903629, LOC124903750, LOC124903931, LOC124904048, LOC124904072, LOC124904411, LOC124904544, LOC124904642, LOC124904890, LOC124905119, LOC124905134, LOC124906194, LOC124906712, LOC124907890, LOC127814295, LOC283683, LOC400622, LOC442497, LOC780529,
LONP1, LONRF2P1, LONRF3, LOX, LOXL1, LOXL1-AS1, LOXL3, LPAR1, LPCAT2, LPCAT4, LPIN2, LPIN3, LRAT, LRATD1, LRFN2, LRFN4, LRFN5, LRIG2, LRIG2-DT, LRIG3, LRIG3-DT, LRMDA, LRP12, LRP3, LRP5L,
LRP8, LRPPRC, LRRC1, LRRC10B, LRRC20, LRRC23, LRRC28, LRRC3-DT, LRRC34, LRRC36, LRRC37A3, LRRC37A5P, LRRC37A6P, LRRC37B, LRRC42, LRRC43, LRRC45, LRRC46, LRRC47, LRRC49, LRRC51, LRRC61, LRRC63, LRRC71, LRRC73,
LRRC74B, LRRC75A, LRRC78P, LRRC8C, LRRC8C-DT, LRRC8D, LRRC8E, LRRC9, LRRCC1, LRRD1, LRRFIP2, LRRN1, LRRTM4, LRWD1, LSG1, LSM1, LSM10, LSM11, LSM7, LSM8, LSR, LSS, LTAP1, LTBP1, LTBP3,
LTBP4, LTV1, LUC7L, LUC7L2, LUCAT1, LURAP1, LUZP1, LUZP2, LY6G5C, LYAR, LYL1, LYN, LYNX1, LYPD3, LYPD6, LYPLAL1, LYPLAL1-DT, LYRM1, LYRM4, LYRM9, LYSET, LYSMD2, LYST, LZTR1, LZTS2,
LZTS3, M1AP, MACF1, MACO1, MACROD2, MACROH2A1, MAD1L1, MAD2L1BP, MAD2L2, MADCAM1, MAEL, MAF, MAF1, MAFB, MAFF, MAFTRR, MAG, MAGI1, MAGI3, MAGIX, MAGOH, MAGOH-DT, MAGOHB, MALAT1, MAML3,
MAMSTR, MAN1A1, MAN1A2, MAN2A1, MAN2A2, MAN2B1, MAN2B2, MAN2C1, MANBAL, MAOA, MAOB, MAP1A, MAP1B, MAP1LC3B, MAP1S, MAP2, MAP2K1, MAP2K2, MAP2K3, MAP2K5, MAP2K5-DT, MAP3K10, MAP3K12, MAP3K15, MAP3K3,
MAP3K6, MAP3K7, MAP3K9, MAP3K9-DT, MAP4K1, MAP4K1-AS1, MAP4K2, MAP4K3-DT, MAP4K5, MAP6, MAP7-AS1, MAP7D1, MAPK1, MAPK11, MAPK12, MAPK3, MAPK6, MAPK6-DT, MAPK7, MAPK8, MAPK8IP2, MAPK8IP3, MAPK9, MAPK9-DT, MAPKAPK3,
MAPKBP1, MAPRE1, MAPRE2, MAPRE3, MARCHF10, MARCHF2, MARCHF4, MARCHF6, MARCHF6-DT, MARCHF8, MARCKS, MARCKSL1, MARK2, MARK4, MARS1, MAST1, MAST3, MASTL, MAT1A, MAT2A, MATCAP1, MATCAP2, MATN1-AS1, MATR3, MAU2,
MAVS, MAX, MAZ, MBD2, MBD3, MBD3L1, MBD6, MBIP, MBNL1, MBOAT7, MBTD1, MBTPS1, MC5R, MCAM, MCCC1, MCCC2, MCEE, MCF2L, MCF2L2, MCM10, MCM2, MCM3, MCM3AP, MCM3AP-AS1, MCM4,
MCM5, MCM6, MCM7, MCM8, MCM8-AS1, MCOLN1, MCPH1, MCPH1-DT, MCRIP2, MCRS1, MCTP2, MCTS2, MDFIC, MDGA1, MDH2, MDK, MDM2, MDM4, MDP1, ME2, MEAF6, MECP2, MECR, MED12L, MED13L,
MED14, MED15, MED16, MED17, MED22, MED25, MED26, MED29, MED30, MED4, MED9, MEF2A, MEF2C, MEF2C-AS1, MEF2D, MEGF11, MEGF6, MEGF8, MEIG1, MEIS1, MEIS2, MELK, MELTF, MEMO1, MEMO1P4,
MEN1, MEPCE, METAP1, METAP2, METRNL, METTL1, METTL13, METTL21A, METTL23, METTL25B, METTL26, METTL27, METTL2B, METTL4, METTL6, METTL8, METTL9, MEX3A, MEX3D, MFAP3, MFF, MFF-DT, MFGE8, MFNG, MFSD11,
MFSD12, MFSD2A, MFSD2B, MFSD6, MGA, MGAT1, MGAT4B, MGAT5B, MGRN1, MGST3, MHENCR, MIB1, MICA, MICAL2, MICAL3, MICALL1, MICALL2, MICOS10-DT, MICU2, MICU3, MID2, MIDEAS, MIDEAS-AS1, MIDN, MIEF1,
MIER1, MIF, MIF4GD, MIF4GD-DT, MIGA2, MIIP, MILIP, MINDY1, MINK1, MIPOL1, MIR1-1, MIR1-1HG, MIR100HG, MIR149, MIR152, MIR1538, MIR17HG, MIR191, MIR210, MIR22HG, MIR301B, MIR3131, MIR3143, MIR3188, MIR3189,
MIR320A, MIR345, MIR3613, MIR3663, MIR378D2HG, MIR3912, MIR3936HG, MIR425, MIR4434, MIR4453HG, MIR4470, MIR4477A, MIR4479, MIR4488, MIR4492, MIR449C, MIR4512, MIR4515, MIR4519, MIR4522, MIR4525, MIR4540, MIR4638, MIR4664, MIR4674,
MIR4727, MIR4733, MIR4733HG, MIR548AL, MIR548AW, MIR548H2, MIR5588, MIR5691, MIR5696, MIR5708, MIR6081, MIR627, MIR6737, MIR6781, MIR6892, MIR7155, MIR760, MIR762HG, MIR7845, MIRLET7I, MIS12, MIS18A, MIS18BP1, MISO1, MISP3,
MITF, MKLN1, MKNK1, MKNK2, MKRN1, MKRN2, MKS1, MLEC, MLF2, MLH1, MLLT10, MLLT3, MLX, MLXIPL, MMD, MMP14, MMP15, MMP16, MMP2, MMP23B, MMP24OS, MMP28, MND1, MNS1, MNT,
MNX1, MOAP1, MOB3A, MOB3C, MOCOS, MOCS1, MOCS2, MOCS2-DT, MOGAT1, MON1A, MORC3, MORC4, MORF4L1, MORN1, MORN4, MOSPD3, MPC1, MPC2, MPHOSPH10, MPHOSPH6, MPHOSPH8, MPHOSPH9, MPI, MPLKIP, MPND,
MPP1, MPP3, MPPE1, MPRIP, MPV17L2, MR1, MRAP2, MRAS, MRGBP, MRI1, MRM1, MRNIP, MRNIP-DT, MROH6, MRPL10, MRPL11, MRPL14, MRPL15, MRPL16, MRPL17, MRPL28, MRPL3, MRPL34, MRPL36, MRPL38,
MRPL40, MRPL43, MRPL45, MRPL48, MRPL49, MRPL50, MRPL54, MRPL55, MRPL9, MRPS12, MRPS14, MRPS15, MRPS17, MRPS18A, MRPS2, MRPS24, MRPS27, MRPS28, MRPS31, MRPS35, MRPS5, MRPS6, MRPS7, MRRF, MRTFA,
MRTFB, MSANTD2, MSANTD2-AS1, MSANTD3, MSH3, MSH5, MSH5-SAPCD1, MSI1, MSL1, MSL2, MSL3, MSL3P1, MSMP, MSRB1, MSRB3, MST1, MST1R, MSX1, MT-CO2, MT-ND1, MT-ND2, MT-TA, MT-TC, MT-TD, MT-TI,
MT-TL1, MT-TM, MT-TN, MT-TQ, MT-TY, MT1A, MT1E, MT1F, MT1G, MT1H, MT1M, MT2A, MTA2, MTAP, MTCL2, MTCO3P12, MTCP1, MTDH, MTERF3, MTERF4, MTF1, MTF2, MTFP1, MTFR2, MTG1,
MTG2, MTHFD1L, MTHFR, MTHFS, MTIF2, MTLN, MTMR12, MTMR2, MTMR4, MTMR9LP, MTNR1A, MTO1, MTOR, MTPN, MTRES1, MTRFR, MTRR, MTSS1, MTUS1, MTUS2, MTX1, MUC1, MUL1, MUS81, MUTYH,
MVB12A, MVB12B, MX1, MXD1, MXD3, MXRA7, MYADM, MYBBP1A, MYBL1, MYBL2, MYC, MYCBP2-AS1, MYD88, MYDGF, MYG1, MYH11, MYH9, MYH9-DT, MYL12A, MYL6B, MYLIP, MYNN, MYO15B, MYO18A, MYO19,
MYO1C, MYO1E, MYO1F, MYO5A, MYO7A, MYO9A, MYO9B, MYPOP, MYZAP, MZT2A, N4BP1, N4BP2, N4BP3, NAA30, NAA38, NAA50P2, NAA60, NAA80, NAB1, NAB2, NABP2, NACAD, NACC1, NACC2, NADSYN1,
NAE1, NAGA, NAGLU, NAGPA, NAGPA-AS1, NALT1, NANOS1, NANOS3, NAPEPLD, NAPG, NAT14, NAT16, NAT9, NATD1, NAV2, NBAS, NBEAL2, NBPF1, NBPF12, NBPF15, NBPF25P, NBPF3, NBPF9, NCAM1-AS2, NCAM2,
NCAPG, NCAPG2, NCAPH2, NCBP3, NCDN, NCK2, NCKAP1, NCKAP5L, NCOA1, NCOA3, NCOA4, NCOA5, NCOA7, NCOR1, NCOR2, NCR3LG1, NDC80, NDNF, NDRG2, NDRG4, NDUFA11, NDUFA3, NDUFA6, NDUFA6-DT, NDUFA7,
NDUFAF1, NDUFAF3, NDUFAF4, NDUFAF6, NDUFAF8, NDUFB1, NDUFB10, NDUFB6, NDUFB9, NDUFC1, NDUFS7, NDUFS8, NDUFV1, NDUFV1-DT, NDUFV2, NECAB2, NECAB3, NECTIN1, NECTIN2, NECTIN3, NEDD1, NEDD4L, NEFHP2, NEGR1, NEIL1,
NEIL2, NEK2-DT, NEK4, NEK6, NEK8, NEK9, NELFA, NEPRO-AS1, NEURL1B, NEURL2, NEURL3, NEXN, NF1, NFASC, NFATC2, NFATC3, NFATC4, NFE2, NFE2L2, NFE2L3, NFKB1, NFKB2, NFKBIA, NFKBIB, NFKBID,
NFKBIE, NFKBIZ, NFU1, NFX1, NFYA, NFYC, NGDN, NGFR, NGRN, NHERF2, NHLRC1, NHLRC3, NHSL1, NHSL3, NIBAN2, NIBAN3, NICOL1, NID1, NID2, NIFK, NIFK-AS1, NIM1K, NINJ1, NIPA1, NIPAL4,
NIPBL, NIPSNAP1, NIPSNAP2, NIPSNAP3B, NIT1, NKAIN1, NKAIN3, NKAIN4, NKD2, NKILA, NKX2-1, NKX2-5, NLE1, NLRC5, NMB, NME2, NME6, NMNAT3, NMRAL1, NMT1, NMU, NMUR1, NNT, NOA1, NOC2L,
NOD2, NOG, NOL11, NOL3, NOL4, NOL4L, NOL8, NOL9, NOM1, NOMO2, NOMO3, NOP2, NOP53, NOS1AP, NOS3, NOTCH1, NOTUM, NOVA1, NOVA1-DT, NOX4, NOX5, NOXA1, NPAS1, NPAS2, NPAS3,
NPC2, NPDC1, NPEPPSP1, NPHP1, NPHS1, NPLOC4, NPM1, NPNT, NPRL2, NPRL3, NPTN, NPTX1, NPTXR, NPW, NQO2, NQO2-AS1, NR1I2, NR2E1, NR2F2, NR3C1, NR3C2, NR4A1, NR4A2, NR4A3, NRAV,
NRBF2, NRBP1, NRBP2, NRF1, NRG1, NRG2, NRGN, NRL, NRM, NRN1, NRP1, NRSN1, NRSN2, NRSN2-AS1, NRXN2, NSD3, NSFL1C, NSL1, NSMAF, NSMCE2, NSMCE3, NSMF, NSUN2, NSUN5, NSUN6,
NSUN7, NT5C, NT5C3A, NT5DC1, NT5DC2, NT5E, NTF4, NTHL1, NTNG2, NTRK1, NTRK2, NUB1, NUCB2, NUCLEOLIN, NUDCD2, NUDT14, NUDT17, NUDT19, NUDT22, NUDT3, NUDT7, NUDT8, NUF2, NUMA1, NUP153,
NUP160, NUP214, NUP43, NUP50, NUP50-DT, NUP54, NUP58, NUP93, NUP93-DT, NUP98, NUTM2A-AS1, NUTM2B-AS1, NXPE3, NXPH1, NYAP1, OAF, OARD1, OAT, OAZ1, OAZ2, OAZ3, OCEL1, OCLN, OCRL, ODAD1
